H3K4me3_IMR90 (part 2 of 2)
Homo sapiens, Harmonizome dataset Roadmap Epigenomics Histone Modification Site Profiles

Set type: histone modification site profile
Association: gene-histone modification site profile associations by modification of histone near gene in cell or tissue
Measurement: histone DNA-binding by ChIP-seq

Genes, continued:
MISO1 MITD1 MITF MIXL1 MKI67 MKNK1 MKS1 MLF1 MLKL MLLT11 MLLT3 MLNR MLPH MLXIPL MLYCD MMAA MMAB MMACHC MMGT1 MMP16 MMP19 MMP23B MMP24 MMP28 MMS19
MMS22L MMUT MNS1 MNX1 MOAP1 MOB3A MOCOS MOCS2 MOCS3 MOGAT1 MOGS MORC2-AS1 MORN1 MORN2 MORN5 MOSMO MOSPD2 MPC1 MPHOSPH10 MPHOSPH8 MPI MPLKIP MPND MPP1 MPP2
MPP3 MPPE1 MPST MPV17 MPV17L MPV17L2 MPZL3 MRAP2 MRE11 MREG MRM2 MRM3 MRNIP MROH8 MRPL1 MRPL11 MRPL12 MRPL13 MRPL14 MRPL15 MRPL2 MRPL20 MRPL21 MRPL30 MRPL32
MRPL37 MRPL38 MRPL39 MRPL4 MRPL45 MRPL45P2 MRPL46 MRPL47 MRPL50 MRPL55 MRPL57 MRPL58 MRPL9 MRPS11 MRPS12 MRPS14 MRPS15 MRPS16 MRPS17 MRPS18C MRPS2 MRPS21 MRPS23 MRPS24 MRPS26
MRPS27 MRPS28 MRPS31 MRPS35 MRPS7 MRPS9 MRRF MRTFB MRTO4 MSANTD4 MSH3 MSI1 MSL3B MSMO1 MSRA MSRB1 MSTO1 MSTO2P MSX2P1 MT1A MT1F MT1M MT1X MT2A MT3
MTA3 MTAP MTARC1 MTARC2 MTBP MTCH2 MTCL3 MTCP1 MTERF1 MTERF2 MTERF4 MTF1 MTFR1 MTFR2 MTG2 MTHFD1 MTHFD2L MTHFR MTHFS MTIF2 MTIF3 MTM1 MTMR1 MTMR10 MTMR11
MTMR12 MTMR4 MTMR7 MTMR9 MTNR1A MTNR1B MTOR MTRES1 MTREX MTRF1 MTRF1L MTRFR MTRR MTUS1 MTX1 MTX2 MTX3 MUL1 MUM1 MVB12B MVD MVK MX1 MX2 MXD1
MXD3 MYBBP1A MYCBP MYCBPAP MYCL MYEF2 MYH7B MYL12A MYL6B MYNN MYO18A MYO1D MYO5A MYO5C MYO6 MYO9A MYO9B MYOCD MYORG MYRF MYZAP MZT1 MZT2A MZT2B N4BP2
NAA10 NAA35 NAA38 NAA40 NAA50 NAA60 NAA80 NAALAD2 NABP2 NACAD NACC1 NAGA NAGPA NALCN NAMPT NAP1L2 NAP1L3 NAP1L5 NAPRT NAT10 NAT9 NAXE NBAS NBEA NBPF1
NBPF11 NBR1 NBR2 NCAM2 NCAPD2 NCAPD3 NCAPG2 NCAPH NCAPH2 NCBP1 NCBP2 NCDN NCK1 NCK2 NCLN NCOA7 NDC80 NDOR1 NDUFA10 NDUFA11 NDUFA12 NDUFA13 NDUFA2 NDUFA5 NDUFA8
NDUFA9 NDUFAF1 NDUFAF2 NDUFAF4 NDUFAF5 NDUFAF6 NDUFAF7 NDUFAF8 NDUFB1 NDUFB11 NDUFB3 NDUFB5 NDUFB9 NDUFS1 NDUFS3 NDUFS7 NDUFS8 NDUFV1 NDUFV3 NEBL NECAB1 NECAB2 NECAP1 NECTIN1 NEDD1
NEDD8 NEDD8-MDP1 NEGR1 NEIL2 NEIL3 NEK10 NEK11 NEK2 NEK4 NEK5 NEK9 NELFB NEMF NEMP1 NEMP2 NENF NEO1 NEU1 NEU3 NEURL1 NEURL2 NEURL4 NFATC2 NFATC3 NFE2
NFIA NFKB1 NFKBIB NFRKB NFS1 NFX1 NFYA NFYC NGDN NGFR NGLY1 NGRN NHEJ1 NHLRC1 NHLRC4 NHP2 NHSL2 NHSL3 NICN1 NICOL1 NIF3L1 NIFK NINL NIP7 NIPA2
NIPAL1 NIPAL2 NIPBL NIPSNAP1 NIPSNAP2 NIPSNAP3B NIT2 NKAIN1 NKAIN3 NKAPD1 NKAPL NKD1 NKIRAS1 NKRF NKX2-1 NKX2-6 NKX3-1 NKX3-2 NKX6-1 NKX6-2 NLN NLRP14 NMB NME1 NME1-NME2
NME5 NME6 NME7 NME9 NMI NMNAT1 NMNAT3 NMRAL2P NMRK1 NMT1 NMUR1 NNAT NOA1 NOC4L NOCT NOD1 NOL10 NOL11 NOL3 NOL7 NOL8 NOLC1 NOP14 NOP16 NOP2
NOP56 NOP9 NOS1AP NOTCH1 NOTO NOVA1 NOX5 NPAS1 NPAS2 NPAS3 NPAT NPB NPC1 NPC2 NPFFR1 NPHP1 NPHP3 NPHP3-ACAD11 NPHP3-AS1 NPHP4 NPL NPNT NPPC NPR2 NPRL2
NPTX1 NPTXR NPY1R NQO2 NR0B1 NR1H3 NR2C2 NR2C2AP NR2F6 NR4A2 NR4A3 NRBP2 NRDE2 NRF1 NRG1 NRG4 NRGN NRIP3 NRK NRM NRROS NRXN1 NSA2 NSD2 NSDHL
NSL1 NSMCE1 NSMCE2 NSUN2 NSUN3 NSUN5 NSUN5P1 NSUN5P2 NT5C NT5C1A NT5C3B NTAQ1 NTF3 NTHL1 NTN1 NTN3 NTRK2 NTSR1 NUBP1 NUBP2 NUBPL NUCB1 NUCB2 NUCLEOLIN NUDC
NUDCD1 NUDCD2 NUDCD3 NUDT1 NUDT12 NUDT16 NUDT16L1 NUDT16L2P NUDT17 NUDT18 NUDT2 NUDT21 NUDT22 NUDT6 NUDT7 NUDT8 NUDT9 NUF2 NUFIP1 NUGGC NUP107 NUP133 NUP160 NUP188 NUP210L
NUP214 NUP50 NUP54 NUP62 NUP62CL NUP85 NUP88 NUP93 NUSAP1 NUTF2 NVL NXF1 NXNL2 NXPH4 NXT1 NYAP1 OAS1 OAS2 OAS3 OBI1 OCA2 OCEL1 OCIAD1 OCIAD2 ODAD4
ODC1 ODR4 OFD1 OGDH OGDHL OGFOD1 OGFOD3 OGFRL1 OGG1 OLA1 OLFM2 OLFML2B OLMALINC OPA3 OPHN1 OPLAH OR2L13 ORAI2 ORC1 ORC2 ORC3 ORC4 ORC5 ORC6 ORMDL1
ORMDL2 ORMDL3 OSBP2 OSBPL1A OSBPL6 OSCP1 OSGEP OSGEPL1 OSR2 OSTF1 OSTM1 OTUD4 OTUD6B OTULINL OVCA2 OXGR1 OXLD1 OXNAD1 OXSM OXSR1 OXTR P2RX7 P2RY1 P2RY2 P2RY6
P3H4 PAAF1 PABIR1 PABPC1L PABPC3 PABPC4L PACRGL PACS2 PACSIN1 PADI2 PAF1 PAFAH1B3 PAFAH2 PAGR1 PAICS PAIP2B PAK1 PAK5 PAK6-AS1 PALB2 PALD1 PALM2AKAP2 PALS1 PALS2 PAM
PAN2 PAN3 PAN3-AS1 PANX2 PAOX PAPSS1 PAQR3 PAQR5 PAQR9 PARD3 PARD6B PARG PARK7 PARP11 PARP14 PARP15 PARP16 PARP3 PARPBP PARS2 PASK PATJ PATL1 PATZ1 PAX9
PAXIP1 PAXX PBX3 PBX4 PC PCBD2 PCCA PCDH1 PCDH19 PCDH9 PCDHA3 PCDHA7 PCDHAC1 PCDHB1 PCDHB13 PCDHB14 PCDHB15 PCDHB18P PCDHB6 PCDHB7 PCDHGA9 PCDHGB3 PCDHGB4 PCDHGB5 PCDHGB6
PCED1A PCGF6 PCID2 PCIF1 PCLO PCMTD1 PCNA-AS1 PCNT PCNX1 PCNX2 PCOLCE2 PCOTH PCP4L1 PCSK4 PCSK7 PCSK9 PCYOX1L PDAP1 PDCD10 PDCD11 PDCD2 PDCD2L PDCD7 PDCL3 PDE10A
PDE1B PDE1C PDE3A PDE4A PDE4B PDE6D PDE7A PDE8B PDE9A PDHA1 PDHB PDIK1L PDK3 PDK4 PDLIM3 PDP1 PDSS1 PDSS2 PDXP PDZD11 PDZD4 PEAK1 PEAK3 PEAR1 PEBP1
PECR PEF1 PEG10 PEMT PEPD PER2 PES1 PET100 PET117 PEX1 PEX10 PEX11A PEX11G PEX13 PEX3 PEX39 PEX5L PEX7 PF4V1 PFKFB4 PFKL PFKM PFN1 PFN4 PGAM5
PGAP1 PGAP3 PGAP6 PGBD1 PGBD4 PGCKA1 PGGHG PGLS PGM1 PGM2 PGM2L1 PGM5 PGM5P2 PGPEP1 PHAF1 PHB1 PHB2 PHC1 PHETA1 PHF1 PHF11 PHF14 PHF21B PHF24 PHF5A
PHF7 PHKA1 PHKA2 PHKB PHLDA2 PHOSPHO1 PHOSPHO2 PHOSPHO2-KLHL23 PHOX2A PHPT1 PHRF1 PHTF1 PHTF2 PIAS2 PIAS3 PIBF1 PICK1 PID1 PIEZO1 PIEZO2 PIF1 PIGA PIGC PIGF PIGG
PIGH PIGK PIGM PIGV PIGW PIGX PIGZ PIH1D2 PIK3AP1 PIK3CA PIK3CD PIK3R1 PIK3R2 PIK3R4 PIKFYVE PILRB PIMREG PIN4 PINX1 PIP4K2C PIP4P2 PIP5K1B PIP5KL1 PITHD1 PITPNB
PITPNC1 PITRM1 PJA2 PKD1 PKD2L2 PKHD1L1 PKMYT1 PKP1 PKP2 PLA2G15 PLA2G4A PLA2G4C PLA2R1 PLAAT1 PLAAT4 PLAAT5 PLAC9 PLAG1 PLAGL1 PLAGL2 PLBD1 PLBD2 PLCB1 PLCD1 PLCD4
PLCE1 PLCG2 PLCXD1 PLCXD2 PLCXD3 PLD1 PLD3 PLD5 PLD6 PLEK2 PLEKHA1 PLEKHA2 PLEKHA7 PLEKHA8 PLEKHG3 PLEKHH1 PLEKHM1P1 PLEKHM3 PLGRKT PLK4 PLLP PLOD3 PLPBP PLPP2 PLPP4
PLPP6 PLPPR1 PLPPR3 PLPPR5 PLS1 PLSCR4 PLXDC2 PLXNA2 PLXNC1 PM20D1 PMF1 PMF1-BGLAP PMM2 PMS1 PMS2 PMS2P1 PMS2P2 PMS2P4 PMS2P5 PMVK PNISR PNKD PNMA2 PNMA8A PNMT
PNO1 PNPLA4 PNPLA5 PNPLA7 PNPO PNPT1 PNRC2 POC1A POC5 PODXL PODXL2 POFUT1 POFUT2 POLA1 POLA2 POLB POLD2 POLD3 POLD4 POLDIP2 POLDIP3 POLE POLE3 POLE4 POLG
POLH POLI POLK POLL POLM POLQ POLR1A POLR1C POLR1D POLR1G POLR1H POLR2D POLR2F POLR2I POLR2J POLR2J3 POLR2J4 POLR3D POLR3F POLR3K POM121L2 POMC POMK POMP POMT1
POMZP3 PON2 POP1 POP4 POP7 POR PORCN POSTN POU2AF3 POU2F1 POU2F2 POU4F2 POU6F1 PPA1 PPARA PPARGC1A PPAT PPCDC PPCS PPFIA1 PPFIA2 PPFIBP2 PPHLN1 PPIC PPID
PPIEL PPIH PPIL1 PPIL3 PPIL6 PPL PPM1E PPM1H PPM1J PPM1K PPME1 PPP1R12C PPP1R13B PPP1R14C PPP1R21 PPP1R26 PPP1R37 PPP1R3D PPP1R3F PPP1R3G PPP1R42 PPP1R7 PPP2R2C PPP2R3B PPP2R3C
PPP2R5C PPP2R5D PPP2R5E PPP3CA PPP4R1L PPP4R3B PPP4R4 PPP5C PPT1 PPWD1 PQBP1 PRC1 PRCC PRDM10 PRDM10-DT PRDM2 PRDM5 PRDX5 PRDX6 PRELID1 PRELID2 PRELID3A PREP PREPL PREX1
PREX2 PRH1-PRR4 PRIM1 PRIM2 PRKAA1 PRKAA2 PRKAB1 PRKACA PRKACB PRKAG1 PRKAR2A PRKCG PRKCH PRKCQ PRKDC PRKN PRKRIP1 PRMT1 PRMT2 PRMT5 PRMT7 PRMT9 PROCR PROK2 PRORP
PRORSD1P PROSER2 PROX1 PRPF3 PRPF31 PRPF38A PRPF4 PRPF40A PRPSAP2 PRR13 PRR29 PRR34 PRR5 PRR5-ARHGAP8 PRR7 PRRG4 PRRT2 PRRT3 PRRT4 PRRX1 PRSS23 PRSS27 PRSS35 PRTFDC1 PRTG
PRUNE2 PRXL2A PRXL2B PRXL2C PSAT1 PSD2 PSD3 PSEN2 PSKH1 PSMA2 PSMA5 PSMA7 PSMB7 PSMC3 PSMC3IP PSMC4 PSMC5 PSMD11 PSMD13 PSMD3 PSMD4 PSMD5 PSMD7 PSME3 PSME3IP1
PSMG1 PTCD1 PTCD2 PTCD3 PTCH1 PTCH2 PTDSS1 PTENP1 PTER PTGER3 PTGES2 PTGFRN PTGR2 PTGS2 PTH2R PTMS PTPA PTPDC1 PTPMT1 PTPN18 PTPN23 PTPRD PTPRE PTPRJ PTPRN2
PTPRZ1 PTRH1 PTRH2 PTRHD1 PUDP PURA PURG PUS1 PUS3 PVR PWP1 PWP2 PWWP2B PXMP2 PXMP4 PXYLP1 PYCARD PYCR1 PYCR2 PYGL PYGO2 QARS QDPR QNG1 QPCTL
QRSL1 QSER1 QTGAL QTRT1 QTRT2 R3HDM1 R3HDM4 RAB11B RAB11FIP2 RAB11FIP3 RAB11FIP4 RAB12 RAB15 RAB1B RAB22A RAB24 RAB27A RAB27B RAB28 RAB29 RAB2B RAB30 RAB35 RAB36 RAB38
RAB39A RAB39B RAB3A RAB3C RAB3IL1 RAB3IP RAB40B RAB4B RAB4B-EGLN2 RAB5C RAB6B RAB6C RAB6D RAB8A RAB9B RABEP2 RABEPK RABGAP1L RABGGTA RABL2A RABL2B RABL3 RAC2 RAC3 RACGAP1
RAD1 RAD17 RAD21L1 RAD51 RAD51AP1 RAD51AP2 RAD52 RAD54B RAD54L RAD9A RADX RAET1G RAET1K RAET1L RAI2 RALA RALBP1 RALGAPA2 RALGAPB RALY RAMAC RAMP1 RAMP2 RANBP1 RANBP3
RANBP3L RANBP6 RANGAP1 RANGRF RAP1GAP RAP1GDS1 RAP2A RAP2C RAPGEF2 RAPGEF3 RAPGEF4 RAPGEF5 RAPGEF6 RARA RARB RARG RARRES1 RARS2 RASA4 RASA4CP RASD2 RASGEF1C RASGRF2 RASGRP1 RASGRP2
RASL10A RASL10B RASL11B RASL12 RASSF2 RASSF3 RASSF4 RASSF7 RASSF8 RAVER1 RAVER2 RB1CC1 RBBP4 RBBP5 RBBP8 RBFA RBFOX2 RBIS RBKS RBL1 RBM10 RBM11 RBM12B-AS1 RBM18 RBM19
RBM20 RBM24 RBM34 RBM41 RBM42 RBM47 RBM48 RBM4B RBM8A RBMX2 RBMXL1 RBP1 RBP4 RBP7 RBPMS2 RBSN RBX1 RCAN1 RCBTB1 RCCD1 RCE1 RCN2 RCOR1 RCOR2 RCOR3
RCSD1 RDH13 RDM1 RECQL RECQL4 RECQL5 REEP6 RELA RELL1 RELL2 RELN REPS2 RER1 RERG RESF1 RET RETREG1 RETREG3 RETSAT REV3L REXO4 RFC1 RFC2 RFC3 RFC4
RFC5 RFESD RFNG RFT1 RFWD3 RFX1 RFX3 RFX4 RFXANK RGPD5 RGPD8 RGS17 RGS22 RGS5 RGS7 RGS7BP RGS9 RGS9BP RHBDD1 RHBDF2 RHBDL1 RHBDL2 RHBDL3 RHBG RHEBL1
RHNO1 RHOBTB1 RHOD RHOG RHOQ RHOT1 RHOV RHPN1 RHPN1-AS1 RHPN2 RIBC2 RIC8A RIC8B RICTOR RIDA RIIAD1 RILPL2 RIMKLA RIMKLB RIMOC1 RIMS1 RIMS3 RING1 RINT1 RIOK1
RIOK2 RIOX2 RIPK4 RIPPLY2 RIPPLY3 RITA1 RMC1 RMI2 RMND1 RMND5A RMND5B RNASEH1 RNASET2 RND1 RND2 RNF138P1 RNF139 RNF144A RNF144B RNF157 RNF166 RNF167 RNF180 RNF187 RNF20
RNF212 RNF214 RNF217-AS1 RNF25 RNF31 RNF32 RNF32-DT RNF34 RNF43 RNFT1 RNGTT RNH1 RNLS RNMT RNPC3 RNPEPL1 RNPS1 RNU4ATAC RNU6ATAC RO60 ROBO2 ROGDI ROMO1 ROPN1L RPA1
RPA2 RPAIN RPAP1 RPAP2 RPAP3 RPE RPF2 RPIA RPL23AP7 RPL23AP82 RPL26 RPL26L1 RPL27 RPL28 RPL30 RPL36AL RPL37A RPL39 RPL39L RPL4 RPL7L1 RPN2 RPP25L RPP30 RPP38-DT
RPP40 RPPH1 RPRD1B RPRM RPRML RPS12 RPS13 RPS21 RPS23 RPS25 RPS26 RPS28 RPS2P32 RPS5 RPS6KA1 RPS6KA2 RPS6KA3 RPS6KA4 RPS6KA5 RPS6KA6 RPS6KB1 RPS6KC1 RPUSD1 RPUSD4 RRAGB
RRAGC RRAS RRM2 RRN3 RRN3P3 RRP1 RRP15 RRP7A RRP7BP RRP9 RSAD1 RSAD2 RSF1 RSL1D1 RSPH1 RSPH14 RSPH3 RSPH4A RSPO1 RSPO3 RSPRY1 RSU1 RTCA RTF1 RTF2
RTKN2 RTL10 RTL4 RTL5 RTL6 RTL8A RTL9 RTN1 RTN4IP1 RTN4R RTN4RL1 RTP4 RTRAF RTTN RUBCNL RUFY1 RUFY2 RUFY4 RUMY2 RUNDC1 RUNDC3A RUNDC3B RUNX2 RUSF1 RUVBL1
RWDD1 RWDD2A RWDD3 RWDD4 RXFP3 RXYLT1 RYBP RYK S100PBP S1PR5 SACK1B SACK1H SAFB SAMD1 SAMD10 SAMD12 SAMD4A SAMD4B SAMD5 SAMD9 SANBR SAP30 SAP30BP SAP30L SAPCD2
SAR1B SARM1 SARNP SARS2 SASS6 SATB2 SAXO2 SAXO6 SAYSD1 SBDS SBDSP1 SBF2 SBK1 SC5D SCAF11 SCAF8 SCAMP1 SCAMP2 SCAMP4 SCAMP5 SCAND3 SCARA3 SCARNA13 SCARNA16 SCARNA17
SCG5 SCIN SCLY SCMH1 SCML1 SCML2 SCN1B SCN3B SCN4B SCN5A SCN8A SCNM1 SCO1 SCPEP1 SCRIB SCRN3 SCUBE2 SCUBE3 SCYL2 SCYL3 SDE2 SDF2 SDF2L1 SDHAF2 SDHAF4
SDHAP1 SDHAP3 SDHD SDR39U1 SDR42E1 SDSL SEC11A SEC11C SEC14L1 SEC14L5 SEC16A SEC22A SEC22C SEC23A SEC23IP SEC24C SEC24D SEC61A2 SEC61B SECTM1 SEH1L SEL1L SEL1L3 SELENOF SELENOI
SELENOO SELENOT SELENOW SELL SEMA4B SEMA4F SEMA5B SEMA6C SENP1 SENP2 SENP3 SENP3-EIF4A1 SEPHS1 SEPHS2 SEPSECS SEPTIN10 SEPTIN11 SEPTIN3 SEPTIN5 SEPTIN7P9 SEPTIN9 SERAC1 SERF2 SERGEF SERHL2
SERINC5 SERP1 SERP2 SERTAD2 SESN1 SESN3 SETBP1 SETD3 SETD5 SETD6 SETDB1 SETDB2 SETMAR SF3A1 SF3B1 SF3B2 SF3B3 SF3B6 SFMBT1 SFR1 SFSWAP SFT2D1 SFXN2 SFXN4 SGCE
SGF29 SGK1 SGMS1 SGO1 SGO2 SGSH SGSM1 SGTB SH2B1 SH2D3A SH2D4A SH3BGRL2 SH3BP1 SH3D19 SH3GL2 SH3GL3 SH3KBP1 SH3PXD2A SH3PXD2B SH3RF2 SH3RF3 SHANK3 SHC1 SHC2 SHC3
SHCBP1 SHD SHE SHH SHISA5 SHISAL2A SHISAL2B SHLD1 SHMT1 SHOX2 SHQ1 SHROOM2 SHROOM4 SIDT2 SIGIRR SIGMAR1 SIKE1 SIPA1 SIRAL1 SIRT2 SIRT3 SIRT5 SIRT6 SIX2 SIX3
SKA1 SKAP2 SKIC3 SKIC8 SLAIN2 SLC10A3 SLC10A4 SLC10A7 SLC12A2 SLC12A8 SLC12A9 SLC13A5 SLC15A1 SLC15A3 SLC16A1 SLC16A10 SLC16A12 SLC16A13 SLC16A2 SLC16A5 SLC16A6 SLC16A9 SLC17A5 SLC18B1 SLC19A1
SLC19A3 SLC1A1 SLC22A15 SLC22A16 SLC22A17 SLC22A23 SLC22A4 SLC22A5 SLC24A3 SLC25A10 SLC25A12 SLC25A14 SLC25A15 SLC25A16 SLC25A17 SLC25A19 SLC25A20 SLC25A21 SLC25A23 SLC25A25 SLC25A27 SLC25A28 SLC25A30 SLC25A32 SLC25A4
SLC25A40 SLC25A42 SLC25A44 SLC25A46 SLC25A5-AS1 SLC25A53 SLC25A6 SLC26A11 SLC26A2 SLC26A5 SLC26A6 SLC27A1 SLC27A2 SLC27A4 SLC27A6 SLC29A1 SLC29A2 SLC29A3 SLC29A4 SLC2A1 SLC2A4 SLC2A6 SLC30A10 SLC30A4 SLC30A6
SLC30A9 SLC31A1 SLC31A2 SLC33A2 SLC35A1 SLC35A3 SLC35A4 SLC35A5 SLC35B1 SLC35D2 SLC35D4 SLC35E1 SLC35E2A SLC35E2B SLC35E4 SLC35F1 SLC35F2 SLC35H1 SLC36A4 SLC37A2 SLC38A10 SLC38A11 SLC38A12 SLC38A3 SLC38A6
SLC38A9 SLC39A1 SLC39A3 SLC39A6 SLC39A8 SLC40A1 SLC41A1 SLC43A2 SLC44A3 SLC46A1 SLC46A2 SLC46A3 SLC48A1 SLC4A11 SLC4A3 SLC4A8 SLC52A1 SLC52A2 SLC5A6 SLC60A1 SLC66A1 SLC66A1LP SLC66A2 SLC66A3 SLC67A2
SLC6A1 SLC6A20 SLC6A4 SLC71A1 SLC71A3P SLC75A1 SLC7A1 SLC7A3 SLC7A6 SLC7A6OS SLC8B1 SLC9A2 SLC9A6 SLC9A7 SLC9A7P1 SLC9A9 SLC9B1 SLC9C2 SLCO2A1 SLCO3A1 SLCO4A1 SLF1 SLFN11 SLFN12 SLFN12L
SLFN13 SLIRP SLIRP-OT1 SLIT2 SLIT3 SLITRK1 SLITRK3 SLMAP SLX1A-SULT1A3 SLX1B-SULT1A4 SLX4 SMAD4 SMAGP SMARCD1 SMARCD3 SMARCE1 SMC1A SMC1B SMC2 SMC3 SMC5 SMC6 SMCO4 SMCR8 SMG1
SMG6 SMG7-AS1 SMIM10 SMIM10L2A SMIM11 SMIM15 SMIM19 SMIM20 SMIM26 SMIM29 SMIM43 SMIM7 SMIM8 SMN1 SMN2 SMO SMPD1 SMPD2 SMPD3 SMPDL3B SMUG1 SMYD2 SMYD4 SNAI3 SNAP25
SNCAIP SNCB SNED1 SNF8 SNHG11 SNHG20 SNHG28 SNHG4 SNORA13 SNORA14B SNORA16A SNORA21 SNORA26 SNORA50C SNORD104 SNORD12C SNORD1C SNORD2 SNORD25 SNORD26 SNORD45A SNORD46 SNORD49A SNORD50A SNORD50B
SNORD54 SNORD58A SNORD58B SNORD59A SNORD68 SNORD74 SNORD75 SNORD76 SNPH SNRNP200 SNRNP25 SNRNP40 SNRPA1 SNRPC SNRPD2 SNRPD3 SNRPE SNTA1 SNW1 SNX10 SNX14 SNX15 SNX16 SNX19 SNX21
SNX22 SNX24 SNX29 SNX32 SNX5 SNX8 SOCS4 SOD3 SON SORBS1 SORCS2 SORD SORL1 SOS2 SOSTDC1 SOWAHA SOWAHB SOWAHC SOWAHD SOX18 SOX2 SOX5 SOX7 SP110 SP140L
SP2 SP4 SP5 SPA17 SPACA9 SPAG16 SPAG17 SPAG5 SPAG5-AS1 SPAG7 SPAG9 SPAST SPATA2 SPATA24 SPATA32 SPATA33 SPATA4 SPATA6L SPATC1L SPC24 SPC25 SPCS1 SPCS2 SPDYA SPECC1
SPEF2 SPESP1 SPG21 SPG7 SPHK1 SPICE1 SPIDR SPIN2A SPIN2B SPIN3 SPINK2 SPINT1 SPIRE2 SPMIP4 SPNS1 SPOCD1 SPOCK3 SPPL2B SPR SPRING1 SPRY3 SPRYD3 SPRYD4 SPRYD7 SPSB3
SPTLC1 SPTSSB SPTY2D1 SRBD1 SRCAP SRCIN1 SRD5A1 SRD5A3 SREBF2 SREK1IP1 SRFBP1 SRM SRP14 SRP54 SRP72 SRRD SRRM1 SRSF11 SRSF12 SRXN1 SS18L1 SS18L2 SSBP1 SSH2 SSH3
SSNA1 SSR4 SSU72 ST14 ST20 ST20-MTHFS ST3GAL1 ST3GAL3 ST3GAL4 ST3GAL6 ST6GALNAC2 ST6GALNAC3 ST6GALNAC4 ST7-AS1 ST7L ST8SIA1 ST8SIA4 ST8SIA5 ST8SIA6 STAC2 STAG3L1 STAG3L2 STAG3L3 STAG3L4 STAM
STAR STARD13 STARD4 STARD7 STARD8 STARD9 STAT6 STAU2 STEAP1 STEAP2 STEAP3 STIL STIM1 STIP1 STK11IP STK25 STK26 STK32A STK32B STK32C STK33 STK36 STK40 STON1 STOX1
STPG2 STRADA STRADB STRBP STRIP2 STRN STT3A STT3B STUM STX11 STX12 STX18 STX1B STX4 STX5 STX8 STXBP1 STXBP3 STXBP4 STXBP5 STXBP6 STYK1 STYXL1 SUCLA2 SUCLG2
SUFU SUGP1 SUGP2 SUGT1 SUGT1P1 SUMF1 SUMF2 SUMO3 SUN2 SUOX SUPT16H SUPT20H SUPT3H SUPT4H1 SUPT6H SUPT7L SUPV3L1 SURF1 SURF2 SUSD1 SUSD3 SUSD4 SUV39H1 SUV39H2 SUZ12P1
SVEP1 SVIL SVIP SWI5 SWSAP1 SWT1 SYCE2 SYCP2L SYDE2 SYF2 SYMPK SYN1 SYN2 SYNC SYNGR2 SYNJ2BP SYNJ2BP-COX16 SYP SYPL2 SYS1 SYS1-DBNDD2 SYT10 SYT14 SYT15 SYT17
SYT2 SYT3 SYT7 SYT9 SYVN1 SZT2 TAB1 TAB2 TAB3 TAC1 TACC1 TACC3 TADA2A TADA2B TADA3 TAF1 TAF13 TAF15 TAF1A TAF2 TAF3 TAF4 TAF4B TAF5 TAF5L
TAF9B TAMM41 TANGO2 TANGO6 TAOK1 TAPBPL TAPT1 TARDBP TARS1 TARS2 TASP1 TATDN1 TATDN3 TAX1BP3 TBC1D1 TBC1D16 TBC1D22A TBC1D23 TBC1D24 TBC1D25 TBC1D30 TBC1D32 TBC1D7 TBC1D8 TBC1D8B
TBC1D9 TBCB TBCC TBCCD1 TBCD TBCE TBCEL TBCK TBK1 TBL1X TBL3 TBX20 TBX6 TBXA2R TBXT TCAF2 TCEA3 TCEAL4 TCEANC TCERG1 TCF24 TCF25 TCF3 TCF7 TCN2
TCP1 TCTN1 TDP1 TDP2 TDRKH TEAD2 TEAD4 TEC TECPR1 TECPR2 TECR TEDC2 TEFM TEKT2 TEKT3 TEKT4P2 TEN1 TEN1-CDK3 TENT4A TENT5B TEP1 TEPSIN TERF1 TESC TESK1
TESMIN TEX22 TEX30 TEX9 TFAM TFAP2E TFAP4 TFB1M TFB2M TFIP11 TFPI2 TFPT TGFA TGFB1I1 TGIF1 TGS1 THADA THAP10 THAP12 THAP4 THAP5 THAP7 THAP7-AS1 THAP8 THBD
THBS4 THEM6 THG1L THNSL1 THOC1 THOC5 THOC7 THRAP3 THRB THSD1P1 THUMPD3 THYN1 TIAM1 TICAM1 TICRR TIGAR TIGD1 TIGD3 TIGD4 TIGD5 TIGD6 TIGD7 TIMELESS TIMM10 TIMM10B
TIMM17A TIMM17B TIMM21 TIMM23 TIMM29 TIMM44 TIMM8B TIMM9 TIMMDC1 TINCR TINF2 TIPARP-AS1 TIPIN TIRAP TK1 TKFC TLCD1 TLCD2 TLCD3A TLE1 TLE2 TLE6 TLK2 TLL1 TLL2
TLR2 TLR3 TLR5 TM2D3 TM6SF1 TM6SF2 TM9SF1 TM9SF3 TMA16 TMC7 TMCC1 TMCC2 TMCO1 TMCO4 TMED1 TMED8 TMEFF2 TMEM106B TMEM106C TMEM108 TMEM116 TMEM117 TMEM119 TMEM120A TMEM121B
TMEM126A TMEM126B TMEM127 TMEM128 TMEM129 TMEM130 TMEM132E-DT TMEM138 TMEM140 TMEM141 TMEM143 TMEM147 TMEM150A TMEM150C TMEM154 TMEM160 TMEM161B TMEM164 TMEM167A TMEM167B TMEM169 TMEM17 TMEM171 TMEM176A TMEM177
TMEM185B TMEM192 TMEM200B TMEM203 TMEM208 TMEM209 TMEM214 TMEM219 TMEM220 TMEM221 TMEM229B TMEM232 TMEM234 TMEM243 TMEM244 TMEM25 TMEM250 TMEM255B TMEM258 TMEM266 TMEM267 TMEM268 TMEM37 TMEM38B TMEM39B
TMEM42 TMEM44 TMEM45A TMEM50A TMEM50B TMEM52 TMEM53 TMEM54 TMEM59 TMEM59L TMEM60 TMEM61 TMEM63B TMEM67 TMEM68 TMEM72-AS1 TMEM74 TMEM79 TMEM80 TMEM86A TMEM87A TMEM87B TMEM8B TMEM9 TMEM92
TMEM97 TMEM9B TMOD2 TMPO TMPPE TMSB15A TMT1A TMT1B TMTC2 TMTC3 TMTC4 TMUB2 TMX2 TMX2-CTNND1 TMX4 TNFAIP1 TNFAIP6 TNFAIP8 TNFRSF13C TNFRSF8 TNFSF12 TNFSF12-TNFSF13 TNFSF9 TNK1 TNK2
TNKS2 TNPO3 TNRC6B TOLLIP TOM1L1 TOM1L2 TOMM20L TOMM22 TOMM40 TONSL TOP1MT TOP2A TOP2B TOP3A TOP3B TOP6BL TOPBP1 TOX4 TP53 TP53BP1 TP53INP1 TP53TG1 TPCN2 TPD52 TPD52L2
TPGS1 TPGS2 TPI1P2 TPK1 TPMT TPPP TPPP3 TPR TPRG1L TPRKB TPST2 TPTE2P1 TPTEP1 TRAF1 TRAF2 TRAIP TRAK2 TRAP1 TRAPPC1 TRAPPC10 TRAPPC11 TRAPPC13 TRAPPC2 TRAPPC2B TRAPPC2L
TRAPPC4 TRAPPC8 TRHDE TRIAP1 TRIL TRIM14 TRIM17 TRIM2 TRIM21 TRIM23 TRIM24 TRIM25 TRIM32 TRIM36 TRIM37 TRIM38 TRIM45 TRIM46 TRIM55 TRIM56 TRIM61 TRIM9 TRIP13 TRMT10B TRMT11
TRMT13 TRMT1L TRMT44 TRMT5 TRMT6 TRNAU1AP TRNT1 TROAP TRPC1 TRPC4 TRPC5 TRPM7 TRPT1 TRPV4 TRUB2 TSC2 TSEN15 TSEN2 TSEN34 TSG101 TSGA10 TSHR TSKU TSN TSNARE1
TSNAX TSNAX-DISC1 TSPAN11 TSPAN15 TSPAN19 TSPAN2 TSPAN33 TSPAN7 TSPAN9 TSPYL3 TSPYL5 TSR3 TST TSTD2 TTBK2 TTC1 TTC12 TTC13 TTC14 TTC21A TTC23L TTC27 TTC28-AS1 TTC29 TTC3
TTC31 TTC38 TTC4 TTC5 TTC8 TTC9 TTF2 TTI2 TTK TTLL1 TTLL12 TTLL13 TTLL3 TTLL5 TTLL6 TTLL7 TTLL9 TTPA TUBA1B TUBA4A TUBA8 TUBB4B TUBBP5 TUBD1 TUBE1
TUBG1 TUBGCP3 TUBGCP5 TUFM TUG1 TUT4 TVP23B TVP23C TVP23C-CDRT4 TWF1 TWNK TXLNB TXN2 TXNDC16 TXNDC17 TXNRD1 TXNRD2 TXNRD3 TYK2 TYMS TYMSOS TYW3 TYW5 U2AF1 U2AF1L4
U2SURP UAP1 UBA6 UBA7 UBAC2-AS1 UBAP1 UBAP2L UBE2D3 UBE2D4 UBE2E2 UBE2G2 UBE2J2 UBE2Q2P2 UBE2QL1 UBE2V1 UBE2V2 UBE2W UBE3A UBE4A UBFD1 UBL5 UBL7 UBLCP1 UBN1 UBR1
UBR7 UBTD1 UBXN1 UBXN2A UBXN8 UCHL3 UCHL5 UCP1 UCP2 UEVLD UFC1 UFD1 UFL1 UFM1 UFSP1 UFSP2 UGDH UGGT2 UGT8 ULBP1 ULBP3 ULK3 UMPS UNC119 UNC13B
UNC45A UNC50 UNC5A UNC5C UNK UPF3B UPRT UQCC2 UQCR10 UQCR11 UQCRC2 UQCRQ URB1 URB1-DT URGCP URM1 UROS USE1 USF1 USF3 USP13 USP15 USP18 USP20 USP27X
USP28 USP31 USP32 USP34 USP35 USP4 USP43 USP46 USP48 USP49 USP5 USP51 USP7 USP8 USPL1 UST UTP14A UTP18 UTP20 UTP3 UTP4 UTP6 UTS2B UVSSA UXS1
UXT VAMP1 VAMP2 VAMP3 VAMP4 VANGL1 VASH1 VAV2 VAV3 VCF2 VCPKMT VEZT VGLL2 VIPR2 VIRMA VMA12 VMA21 VMA22 VMP1 VOPP1 VPS11 VPS13B VPS16 VPS26B VPS26C
VPS28 VPS29 VPS33A VPS33B VPS35 VPS37C VPS45 VPS4A VPS4B VPS50 VPS53 VPS9D1 VRK1 VRK2 VRK3 VSIG10 VSTM2L VSTM4 VSTM5 VTI1A VTI1B VTRNA1-1 VTRNA1-3 VTRNA2-1 VWA3B
WAPL WARS2 WASF1 WASHC2A WASHC2C WASHC3 WASHC5 WBP1 WBP11 WBP2 WBP2NL WDFY3 WDHD1 WDPCP WDR12 WDR17 WDR19 WDR20 WDR25 WDR3 WDR31 WDR33 WDR35 WDR37 WDR38
WDR4 WDR45 WDR48 WDR5 WDR54 WDR59 WDR5B WDR6 WDR62 WDR7 WDR70 WDR73 WDR75 WDR77 WDR86 WDR89 WDR90 WDR91 WDR93 WDSUB1 WHAMMP3 WIF1 WIPF3 WNK3 WNT10B
WNT2 WNT3A WNT4 WNT6 WNT9A WNT9B WRAP73 WRN WSB2 WSCD1 WWC1 WWC3 WWOX WWTR1 XAF1 XBP1 XK XKRX XPC XPO4 XPO5 XPO7 XRCC1 XRCC2 XRCC4
XTBD1 XXYLT1 XYLB YAE1 YAF2 YBEY YBX2 YEATS4 YIF1A YIPF1 YIPF2 YIPF3 YIPF4 YIPF6 YJU2 YJU2B YME1L1 YPEL1 YPEL3 YRDC YTHDC2 YTHDF1 YTHDF3 YWHAH-AS1 YY1AP1
ZAR1 ZBBX ZBED11 ZBED3 ZBED5 ZBTB1 ZBTB2 ZBTB20 ZBTB21 ZBTB24 ZBTB26 ZBTB35 ZBTB39 ZBTB40 ZBTB45 ZBTB47 ZBTB48 ZBTB49 ZBTB6 ZBTB8B ZC2HC1A ZC3H12C ZC3H13 ZC3H15 ZC3H18
ZC3H3 ZC3H6 ZC3H7A ZC3HC1 ZCCHC10 ZCCHC12 ZCCHC14 ZCCHC17 ZCCHC18 ZCCHC4 ZCCHC9 ZCRB1 ZDHHC1 ZDHHC12 ZDHHC13 ZDHHC14 ZDHHC15 ZDHHC16 ZDHHC17 ZDHHC23 ZDHHC24 ZDHHC3 ZDHHC4 ZDHHC6 ZDHHC7
ZDHHC8 ZER1 ZFAND3 ZFAND4 ZFAT ZFP1 ZFP2 ZFP28 ZFP3 ZFP30 ZFP37 ZFP41 ZFP62 ZFP69 ZFP69B ZFP90 ZFP91 ZFP91-CNTF ZFPL1 ZFTA ZFYVE1 ZFYVE9 ZHX1-C8orf76 ZHX2 ZIK1
ZKSCAN7 ZMAT1 ZMAT5 ZMPSTE24 ZMYM1 ZMYND12 ZMYND15 ZNF10 ZNF100 ZNF106 ZNF107 ZNF112 ZNF114 ZNF132 ZNF133 ZNF138 ZNF14 ZNF140 ZNF141 ZNF142 ZNF143 ZNF148 ZNF155 ZNF165 ZNF169
ZNF17 ZNF174 ZNF177 ZNF18 ZNF180 ZNF181 ZNF182 ZNF189 ZNF197 ZNF202 ZNF204P ZNF213 ZNF214 ZNF22-AS1 ZNF222 ZNF223 ZNF225 ZNF226 ZNF229 ZNF230 ZNF232 ZNF233 ZNF234 ZNF235 ZNF25
ZNF250 ZNF252P ZNF252P-AS1 ZNF254 ZNF257 ZNF260 ZNF263 ZNF266 ZNF271P ZNF273 ZNF274 ZNF28 ZNF284 ZNF285 ZNF286A ZNF286B ZNF300 ZNF300P1 ZNF302 ZNF317 ZNF318 ZNF32 ZNF321P ZNF322 ZNF324B
ZNF331 ZNF333 ZNF334 ZNF337 ZNF33A ZNF33B ZNF341 ZNF345 ZNF346 ZNF35 ZNF354B ZNF354C ZNF358 ZNF365 ZNF367 ZNF37BP ZNF382 ZNF385B ZNF391 ZNF396 ZNF397 ZNF398 ZNF408 ZNF414 ZNF415
ZNF418 ZNF420 ZNF425 ZNF426 ZNF428 ZNF43 ZNF432 ZNF433 ZNF438 ZNF440 ZNF442 ZNF443 ZNF444 ZNF446 ZNF45 ZNF451 ZNF454 ZNF461 ZNF462 ZNF468 ZNF470 ZNF471 ZNF473 ZNF473CR ZNF480
ZNF484 ZNF485 ZNF486 ZNF487 ZNF488 ZNF490 ZNF491 ZNF492 ZNF496 ZNF497 ZNF501 ZNF502 ZNF506 ZNF510 ZNF511 ZNF512 ZNF513 ZNF519 ZNF524 ZNF525 ZNF527 ZNF528 ZNF529 ZNF530 ZNF540
ZNF544 ZNF546 ZNF547 ZNF554 ZNF555 ZNF559-ZNF177 ZNF560 ZNF561 ZNF564 ZNF565 ZNF566 ZNF568 ZNF57 ZNF571 ZNF572 ZNF573 ZNF574 ZNF576 ZNF577 ZNF578 ZNF579 ZNF582 ZNF584 ZNF585A ZNF585B
ZNF594 ZNF597 ZNF600 ZNF605 ZNF610 ZNF613 ZNF614 ZNF615 ZNF619 ZNF620 ZNF622 ZNF623 ZNF630 ZNF658 ZNF660 ZNF664 ZNF664-RFLNA ZNF667 ZNF671 ZNF672 ZNF674 ZNF677 ZNF678 ZNF682 ZNF684
ZNF687 ZNF689 ZNF691 ZNF695 ZNF696 ZNF697 ZNF7 ZNF70 ZNF700 ZNF701 ZNF702P ZNF706 ZNF707 ZNF71 ZNF710 ZNF717 ZNF726 ZNF737 ZNF74 ZNF740 ZNF747 ZNF749 ZNF75A ZNF75D ZNF76
ZNF763 ZNF764 ZNF765 ZNF767P ZNF768 ZNF77 ZNF773 ZNF774 ZNF778 ZNF780B ZNF781 ZNF782 ZNF783 ZNF784 ZNF785 ZNF786 ZNF789 ZNF790 ZNF791 ZNF793 ZNF799 ZNF8 ZNF800 ZNF808 ZNF81
ZNF813 ZNF815P ZNF816 ZNF816-ZNF321P ZNF829 ZNF833P ZNF837 ZNF84 ZNF845 ZNF846 ZNF853 ZNF875 ZNF879 ZNF880 ZNF883 ZNF890P ZNF93 ZNG1A ZNG1C ZNG1E ZNHIT1 ZNHIT3 ZNRF3 ZPR1 ZRANB3
ZRSR2 ZSCAN1 ZSCAN12 ZSCAN16 ZSCAN2 ZSCAN20 ZSCAN21 ZSCAN25 ZSCAN30 ZSCAN31 ZSCAN32 ZSWIM1 ZSWIM2 ZSWIM3 ZSWIM4 ZSWIM6 ZSWIM7 ZWINT ZYG11A ZZEF1 ZZZ3
